TCF7 (transcription factor 7)
Homo sapiens, ChEA3 tissue library, lymphatic

Content: genes co-expressed with the factor in samples of this tissue

Co-expressed genes (300):
CD1E, BHLHE23, RAG1, PRSS16, CD1B, PRKCG, IKZF2, ELOVL4, PITPNM2, TCF12, TRBC2, CALN1, ST8SIA2, GRAP2, RP1-37N7.5, CD1A, TRBV12-5, TFDP2, PAFAH2, MTCYBP16, IGHVIII-67-4, TRBV4-3, CAMK4, SCAI, MTA3,
CHRNA3, UGT3A2, CHD1, SH3GL3, TBATA, LAIR1, SLIT1, CCL25, FOXN1, GSE1, SLC7A6, TRBV12-3, PTP4A2, SH2D7, E2F2, TERT, SATB1, DGKA, HES3, FBXL12, TRBV12-4, GAL3ST4, CD3G, EDEM1, HDAC7,
RAG2, PXYLP1, CD3E, GAPDHP37, EPHB6, TUBB, STMN1, BCL11B, SMPD3, IRS4, MAP1A, TTLL2, ABCD3, LZTFL1, LEF1, THEMIS, PLCL1, CEP85L, MCHR1, DEFA6, JPH1, CLEC2L, FAM163A, SLC7A3, ANAPC1P1,
OR10T2, PSMB11, CD8B2, ABCG4, CCR9, MOB1B, SLC17A8, PAX1, GJB6, AQP3, MKI67, PTCRA, CD8B, TENM1, ARPP21, MAL, BEST3, DMRT2, CD4, TRBV5-6, ADORA2A, TSHR, ADA, TRBV20-1, TOP2A,
GABRA1, TRBV6-2, LCK, LYST, TTC7A, KRT17P2, KRT17P1, SSTR3, TBC1D19, UHRF1, SLC46A2, TRBV5-7, N4BP2, CIB2, TRBV9, NLGN4X, TRBV6-1, AOX3P, CYP26B1, CCDC171, SRY, TRBV5-1, TESPA1, ZNF496, NAT14,
LDLRAD4, ZBED2, KCNA2, FYB1, IL36A, EI24P2, PPP1R1C, PTAR1, TRBV5-5, CEP128, TOX2, MAPK4, FOXO6, PNMA8A, TRBV30, RP11-126O22.8, TMPO, AOX2P, TNRC6C, EPX, TRBV6-6, GCNT4, TRAV40, KLF13, NUCB2,
GFI1, CFC1, HIPK1, TRBV4-2, GLCCI1, LIN28B, SH2D1A, LETM1, SBK1, TRBV4-1, AGTR2, SSBP2, LY75, TRAV41, CYP2U1, C11orf16, TRBV15, MSI2, CAPN11, CCR12P, SEPTIN6, OR10T1P, PRSS59P, ARL5C, ZNF280D,
MDM4, TRBV3-2, DDX17, PSIP1, ATP10B, TRBV6-7, TRBC1, MACROH2A1, CD3D, DNTT, RNASEH2B, AXIN2, TRBV8-2, MYB, RAD23BP1, MED13L, TRAT1, ARHGEF7, CD8A, MAPRE2, TRBV6-5, EPHX2, DLEU7, CTB-14A14.2, TRBV5-4,
LIG4, TMEM72, NSD2, DRP2, TRBV1, SOX4, KCNG3, PHC1, ADGRB2, IKZF1, SMC4, SSBP3, CEP78, LRP12, TRBV13, RP11-872D17.8, USP32P3, RIC8B, STAG2, MNS1, KRT5, RPL7P45, CRYGN, LBR, DAPK1,
TTK, CTCF, TRAV22, CBX2, HSPA8P20, TRBV23-1, RAB42, PLXDC1, TRBV19, ASCL1, PTGDR2, PABPC4L, CUX1, RBM33, TRBV10-3, DGKE, PI4KA, FAM106A, HNRNPH1, ASPM, TRBV6-3, KRT19P1, TRBV25-1, SP4, GATA3,
COL17A1, IGHV3-19, UBASH3A, MPHOSPH9, RP11-723O4.6, PAXIP1, CBX5, GPC2, ARHGAP19, APBB1IP, HOMER2P2, TRAV2, RMND5A, RP11-424C20.2, KCNIP3, GPRASP3P1, SNRNP200, STOX1, SLAIN1, TRAV26-2, CCSAP, TRA2B, EPHA1, PRL, CD1C,
ARID2, NUP50, CAPSL, TOP2B, OPALIN, BCLAF1, TP63, ACSBG1, PTPRD, RP11-764I5.1, KCNA1, PNISR, PTPN2, TRBV7-2, TTC24, CTDSP2, NFYA, ZC3H13, ARID1A, TRAV18, GNA15, PELI2, CNTNAP2, SREK1, HNRNPA3P11
